# ZNF503 (zinc finger protein 503)

Organism: Homo sapiens
Source: ChEA3, GTEx co-expression library
Content: the 300 genes whose expression follows the factor's most closely across GTEx samples

Co-expressed genes (300):
MEIS1, ZNF503-AS2, NRP2, SIX5, KANK2, TCEAL4, DENND2B, ADRB3, NKX6-1, ANTXR2, PARVA, ARMC9, PBX1, ADH5, TSHZ3, TGFB1I1, WWTR1, FOXF2, PDZRN3, MRGPRF, COL4A6, RBPMS, RAB34, CACNA1H, HOXA4,
GPR161, KCNMB1, HOXB2, STON1, DPYSL3, S1PR3, TTC23, PGM5, MYLK, TCEAL1, CALD1, FOXP1, MAMDC2, SYDE1, KIF7, MANBAL, PALLD, TNRC18, COL4A5, WLS, ROR2, GPC4, EMILIN1, GLI2, BNC2,
KLHL42, SCMH1, HOXA3, HOXA2, ADAMTS9-AS1, PPP1R12A, NFATC4, SMTN, PABPC5, TMEM200B, RYK, ILK, ARHGAP10, LZTS2, TRIOBP, SELENOM, MARVELD1, LINC00857, KIAA0753, SETD1B, CCDC102A, ANKS1A, RSPO3, LPP, MYL6,
COMMD6, ITGA1, TTC28, ACTN1, HOXB4, DVL3, UNC45A, CBY1, AKT1, KLHDC8B, SNX33, LAMB2, FERMT2, LMOD1, TEAD3, DDR2, PDE5A, KITLG, LINC01695, MYH11, EHD2, COL6A1, CHRM3, SYNM, FBXL7,
TPBG, SCUBE1, EVC, TMEM109, CTDSP2, DHX35, ADAMTSL1, DCHS1, ANGPTL1, SRF, PHETA2, CTF1, BCL9, RTL8B, PRICKLE2, ESYT2, ZNF665, TRMT61A, PLEKHA5, TIMM10B, PGM5P4-AS1, TEAD2, SEMA3A, EPHA7, CACNB2,
ARSB, ZNF558, MED22, HS1BP3, OCRL, STXBP4, PPP1CB, ABCC1, SMARCE1, ABL1, FOXF1, ANO6, SYDE2, PDLIM7, EML1, AAR2, CHMP3, PRDM5, LINC00163, RARB, BOC, NR2F2, MEIS1-AS2, TNFSF12, EVC2,
FAM114A1, VCL, NTN1, SGCE, ZNF219, LINC01798, RGMB, SLIT2, TOR1AIP1, TUBB6, MRGPRF-AS1, DTWD1, HECTD2, TGFBR3, HOXB3, LIMS2, FAM138B, ERVFRD-1, SORBS1, TMEM248, THUMPD1, PTMS, CAVIN1, MXRA7, MYOCD,
UBE2Q2P1, TRIP6, CNN1, MYL9, TLN1, DM1-AS, RRAS, DORIP1, PTGFRN, MEIS2, HPSE2, SLC25A21-AS1, PRUNE2, NRK, LRRN4CL, BMP1, SEMA3E, GOLPH3, LAMA4, WNT5B, NSMCE4A, NME4, MSRB3, ADAM33, RNF26,
MIR100HG, DNM3OS, HLF, SOD3, DIO3OS, KCNMA1, IRAG1, ATP2B4, PSKH1, RAI2, NBL1, LSM11, CC2D2A, FENDRR, RGS2, ADAMTS9-AS2, FGFR1, GAS1RR, TMEM98, ATP8B2, ZFTA, LPAR4, METTL24, BTC, TMEM64,
TRPC6, SULF2, BMPR1A, PRDM11, COL6A2, PDGFRA, CLMP, GULP1, FOXP2, YAP1, MAGEB17, CSRP1, KCNQ4, SLC12A4, SSC5D, CRTAP, MYO1C, TYW3, C6orf89, DMPK, WDR1, ISLR, RPL5, RARRES2, SMC2-DT,
HTR2B, FAM20B, HCG11, JMJD8, SNAPC2, POGLUT3, ATL3, FGL2, PBX3, FBXO30, FKBP7, VEZF1, HNRNPA0, BAG2, RAB40A, MTAP, HSPG2, CHST14, GLIS2, IPO8, CCDC69, PKD2, GATAD1, EBF4, COL5A1,
THOC2, ARHGEF26, LINC00923, GTF2A1L, TACC1, CTPS2, CEP89, STX2, SLC39A13, NBN, CYSLTR1, FCHO1, HAND2, NIBAN1, ZNF616, PPP1R12B, TES, NEK9, PDGFC, ATF4, SLC4A2, EFEMP2, PTGIS, IGFBP5, MIR497HG
